Gene set: PE(20:5(5Z,8Z,11Z,14Z,17Z)/20:2(11Z,14Z))
Species: Homo sapiens
Database: Harmonizome dataset HMDB Metabolites of Enzymes
Link: http://www.hmdb.ca/metabolites/HMDB09462
Set type: metabolite
Association: protein-metabolite associations by manual literature curation
Measurement: association by literature curation

Genes (42):
- PLSCR4 (phospholipid scramblase 4)
- ATP10A (ATPase phospholipid transporting 10A (putative))
- PLD2 (phospholipase D2)
- ATP11A (ATPase phospholipid transporting 11A)
- PLD1 (phospholipase D1)
- PLA2G4A (phospholipase A2 group IVA)
- PLA2G3 (phospholipase A2 group III)
- PLSCR5 (phospholipid scramblase family member 5)
- ABHD4 (abhydrolase domain containing 4, N-acyl phospholipase B)
- ATP8B4 (ATPase phospholipid transporting 8B4 (putative))
- ATP9A (ATPase phospholipid transporting 9A)
- ATP10D (ATPase phospholipid transporting 10D (putative))
- PLA2G2D (phospholipase A2 group IID)
- PLSCR2 (phospholipid scramblase 2)
- ATP8B3 (ATPase phospholipid transporting 8B3)
- PLA2G10 (phospholipase A2 group X)
- PLTP (phospholipid transfer protein)
- PLSCR1 (phospholipid scramblase 1)
- ATP8A2 (ATPase phospholipid transporting 8A2)
- PLA2G5 (phospholipase A2 group V)
- PLA2G4B (phospholipase A2 group IVB)
- PLD3 (phospholipase D family member 3)
- ATP8B2 (ATPase phospholipid transporting 8B2)
- PEBP1 (phosphatidylethanolamine binding protein 1)
- PLSCR3 (phospholipid scramblase 3)
- PLD4 (phospholipase D family member 4)
- ATP8A1 (ATPase phospholipid transporting 8A1)
- SELENOI (selenoprotein I)
- ATP11B (ATPase phospholipid transporting 11B (putative))
- ATP8B1 (ATPase phospholipid transporting 8B1)
- NAPEPLD (N-acyl phosphatidylethanolamine phospholipase D)
- PLA2G2E (phospholipase A2 group IIE)
- PEMT (phosphatidylethanolamine N-methyltransferase)
- PEBP4 (phosphatidylethanolamine binding protein 4)
- PLA2G6 (phospholipase A2 group VI)
- ATP10B (ATPase phospholipid transporting 10B (putative))
- CEPT1 (choline/ethanolamine phosphotransferase 1)
- PLA2G12B (phospholipase A2 group XIIB)
- ATP11C (ATPase phospholipid transporting 11C (ATP11C blood group))
- PISD (phosphatidylserine decarboxylase)
- PLA2G1B (phospholipase A2 group IB)
- PLA2G2F (phospholipase A2 group IIF)
